megaloblastic anemia
Mus musculus, Alliance of Genome Resources disease annotations

A macrocytic anemia that is characterized by inhibition of DNA synthesis during red blood cell production.

Identifier: DOID:13382
Synonyms: megaloblastic anaemia; megaloblastic anemias; recessive hereditary megaloblastic anaemia 1
Parent terms: is a macrocytic anemia
Child terms with annotated genes: combined immunodeficiency and megaloblastic anemia with or without hyperhomocysteinemia (1); thiamine-responsive megaloblastic anemia syndrome (3); pernicious anemia (1); Homocystinuria-Megaloblastic Anemia (1)
Evidence codes: IEA electronic annotation

Associated genes (5):
- Tcn2 (transcobalamin 2): implicated via orthology, IEA based on TCN2 (Hsa)
- Amn (amnionless): implicated via orthology, IEA based on AMN (Hsa)
- Slc19a2 (solute carrier family 19 (thiamine transporter), member 2): implicated via orthology, IEA based on SLC19A2 (Hsa)
- Slc19a1 (solute carrier family 19 (folate transporter), member 1): implicated via orthology, IEA based on SLC19A1 (Hsa)
- Dhfr (dihydrofolate reductase): implicated via orthology, IEA based on DHFR (Hsa)

Further genes annotated to more specific terms (4):
- Mtrr (5-methyltetrahydrofolate-homocysteine methyltransferase reductase)
- Mthfd1 (methylenetetrahydrofolate dehydrogenase (NADP+ dependent), methenyltetrahydrofolate cyclohydrolase, formyltetrahydrofolate synthase)
- Cblif (cobalamin binding intrinsic factor)
- Slc19a3 (solute carrier family 19, member 3)
